GCSH
Homo sapiens, Harmonizome dataset Pathway Commons Protein-Protein Interactions

glycine cleavage system protein H (aminomethyl carrier). Degradation of glycine is brought about by the glycine cleavage system, which is composed of four mitochondrial protein components: P protein (a pyridoxal phosphate-dependent glycine decarboxylase), H protein (a lipoic acid-containing protein), T protein (a tetrahydrofolate-requiring enzyme), and L protein (a lipoamide dehydrogenase). The protein encoded by this gene is the H protein, which transfers the methylamine group of glycine from the P protein to the T protein. Defects in this gene are a cause of nonketotic hyperglycinemia (NKH). Two transcript variants, one protein-coding and the other probably not protein-coding,have been found for this gene. Also, several transcribed and non-transcribed pseudogenes of this gene exist throughout the genome.[provided by RefSeq, Jan 2010] (NCBI Entrez Gene Database, 2653)

Link: http://www.ncbi.nlm.nih.gov/gene/2653
Set type: interacting protein
Association: protein-protein associations from low-throughput or high-throughput protein-protein interaction data
Measurement: association by data aggregation

Genes (3):
NMI, ZBTB16, ING5
